GeneRIF Biological Term Annotations
Organism: Homo sapiens
Source: Harmonizome
Statements describing functions of genes distilled from biomedical publications

e125: FHL1, HOXD13
larsen: FLNB, HLA-DRB1, IL1B, IL4
said: CYP2D6, ERCC2, FMO3, KRAS, RAD51
antidepressive: COMT, S100B, SLC6A4
msay: CD55, CD59
silicon: MMP2, TGFB1
omalizumab: CD200, EDN1, FLG, IGHE, IL1B, RNASE3
mk615: AGER, AURKA, MAPK3
shoulders: DYT13, ELANE, TRPS1
smsqle: MARCHF6, SQLE
bart: ARL2BP, CD24, G3BP1, MAP3K2
l27: DLG1, LIN7C, MPP7
pc13: FURIN, PAX6, PCSK1, PCSK2, PCSK5
npff: NPFF, NPFFR2
  neuropeptide FF-amide peptide precursor. FMFRamide-related protein precursor plays a role in the regulation of heart rate and blood pressure and the modulation of morphine-induced antinociception. FMRFAL encodes a preproprotein which is cleaved to form two active peptides with similar function. [provided by RefSeq, Jul 2008] (NCBI Entrez Gene Database, 8620)
calyculin: ORAI1, PPP2R1B, RELA, STIM1, TNF, TRPC1
zonisamide: CA12, CYP2C19, CYP3A5
  A 1,2-benzoxazole compound having a sulfamoylmethyl substituent at the 3-position. (Chemical Entities of Biological Interest Ontology, CHEBI_10127)
p190b: ARHGAP5, EGFR, MIR494, RHOA
pepckc: CPT1A, CREB1, FASN, GSK3B, IFNG, PCK1
znf652: AR, CBFA2T3, FGF5, TCF12, ZBTB47, ZNF652
  zinc finger protein 652.  (NCBI Entrez Gene Database, 22834)
drb101: HLA-A, HLA-B, HLA-DQB1, HLA-DRB1, TRB
benzoate: APP, DAO
insl5: INSL5, RLN1, RXFP4
  insulin-like 5. The protein encoded by this gene contains a classical signature of the insulin superfamily and is highly similar to relaxin 3 (RLN3/INSL7). [provided by RefSeq, Jul 2008] (NCBI Entrez Gene Database, 10022)
mir424503: CX3CL1, MIR424, MIR503, NFKB1, TGFB1
monoacylglycerol: DAGLA, FAAH, MGAT2, MGLL
frat1: CSNK1E, CTNNB1, DVL1, FRAT1, MYC, WNT3A
  frequently rearranged in advanced T-cell lymphomas 1. The protein encoded by this gene belongs to the GSK-3-binding protein family. The protein inhibits GSK-3-mediated phosphorylation of beta-catenin and positively regulates the Wnt signaling pathway. It may function in tumor progression and in lymphomagenesis. [provided by RefSeq, Oct 2008] (NCBI Entrez Gene Database, 10023)
flurbiprofen: CYP2C9, UGT2B7
  A fluorobiphenyl that has formula C15H13FO2. (Chemical Entities of Biological Interest Ontology, CHEBI_5130)
pitavastatin: ABCB1, ABCG2, APOA1, CYP2C9, SLCO1B1, UCN
u11: CFTR, RNU11
hyperhomocysteinaemia: MMP3, MMP9, MTHFR, PON1, SREBF1, TGFB1
minsc: GNAI3, GPSM1, GPSM2, INSC
